Organism: Candida albicans SC5314
Source: Gene Ontology annotations
Aspect: molecular function
Evidence codes: IBA biological aspect of ancestor; IDA direct assay; IGI genetic interaction

Genes annotated directly (2):
- PFK2: enables, IGI with SGD:S000003472, SGD:S000004818 PMID:10091602; IDA PMID:41038485; IBA
- PFK1: enables, IGI with SGD:S000003472, SGD:S000004818 PMID:10091602; IDA PMID:41038485; IDA PMID:37075046; IBA

GO term: 6-phosphofructokinase activity
Catalysis of the reaction: ATP + D-fructose-6-phosphate = ADP + D-fructose 1,6-bisphosphate.
Identifier: GO:0003872
Synonyms: 6-phosphofructokinase reduction
Parent terms: is a phosphofructokinase activity
